# PMC3751846-pone.0072967.s003.xls-SK-N-SH up-SYMBOL

Organism: Homo sapiens
Source: Enrichr library Rummagene signatures
Set type: gene sets mined from supplementary tables of open-access papers
Resource: https://rummagene.com/

Labelled up (1547):
AASDH, AASS, ABAT, ABCB8, ABCC10, ABCC6, ABCF3, ABHD11, ABHD15, ABHD18, ABLIM2, ABTB1, ABTB2, ACACB, ACADVL, ACBD7, ACHE, ACSM3, ACTL10, ACVR2A, ADAM23, ADAMTS20, ADAMTSL4, ADARB1, ADAT1,
ADAT2, ADCK5, ADGRA3, ADGRV1, ADH1A, ADH1B, ADH1C, ADHFE1, ADI1, ADIPOQ, ADK, ADPRHL1, AFAP1L2, AFTPH, AGTPBP1, AGTR1, AHCYL2, AIM2, AIRE, AK9, AKAP11, AKAP8L, AKIRIN1, ALB, ALDH3A2,
ALDH4A1, ALDH8A1, ALG6, AMACR, AMFR, AMIGO1, AMIGO3, AMOT, AMY1A, AMY1B, AMY1C, AMY2A, AMY2B, AMZ2, ANGPTL3, ANGPTL4, ANKAR, ANKEF1, ANKLE2, ANKMY1, ANKMY2, ANKRD24, ANP32D, ANTXR1, AP1G2,
AP2A1, APBB2, APLP2, APOBEC4, APOC4, APOL1, APOL2, APOL3, APOL4, APOM, APOOL, APP, AQP11, ARFGAP1, ARFGEF2, ARHGAP15, ARHGAP30, ARHGAP45, ARHGAP6, ARHGEF3, ARHGEF39, ARHGEF7, ARID5A, ARIH1, ARL15,
ARL4C, ARMC2, ARMC5, ARMCX3, ARMH4, ARPC4, ARRDC3, ARRDC4, ARSA, ASB7, ASIC3, ASTN1, ATAD5, ATF3, ATF6B, ATG10, ATG16L2, ATOH7, ATP2B1, ATP2B4, ATP6V1G3, ATP7B, ATP8A1, ATP9B, ATR,
ATRN, ATXN2L, AVL9, AVP, B3GAT3, BACE1, BACH2, BAG3, BAIAP2, BBLN, BBS12, BBS7, BCAN, BCAP29, BCKDHB, BCL10, BCL11A, BCL7A, BCLAF3, BEAN1, BEST1, BEX4, BLTP2, BLTP3B, BLVRB,
BMF, BMP2K, BNIP5, BOLA1, BRINP3, BRMS1L, BROX, BTG1, C5, C6, CABP4, CACFD1, CACNA1C, CACNA2D1, CACNB1, CACNG1, CACUL1, CADPS2, CALB2, CALCOCO1, CALHM3, CALHM4, CAMK2D, CAMKK2, CARD11,
CARMIL3, CARNMT1, CASP4, CASP5, CASP6, CASP9, CASZ1, CBLN1, CCAR2, CCDC107, CCDC125, CCDC126, CCDC149, CCDC150, CCDC169-SOHLH2, CCDC185, CCDC71, CCDC85A, CCL11, CCL13, CCL15, CCL23, CCL8, CCNT1, CCNYL1,
CCNYL2, CCNYL3, CCS, CD200R1, CD200R1L, CD207, CD44, CD52, CD53, CD68, CD84, CDC14B, CDC14C, CDC42BPA, CDC42SE1, CDCP1, CDK10, CDK16, CDK8, CDKN2A, CDKN2B, CDO1, CEL, CENPC, CENPM,
CEP104, CEP19, CERK, CES5A, CFAP184, CFAP206, CFAP410, CFAP46, CFAP74, CFP, CGNL1, CHAC2, CHCHD7, CHGB, CHKA, CHMP7, CINP, CIRBP, CLBA1, CLCN2, CLCN4, CLDN20, CLEC10A, CLEC11A, CLEC4A,
CLEC4F, CLGN, CLK3, CLN5, CLSPN, CLTA, CLTRN, CLYBL, CNFN, CNNM4, CNP, CNPY4, CNTN5, CNTROB, COL19A1, COL1A2, COPG2, COQ2, COQ6, COTL1, CPLANE1, CPM, CPNE1, CPXCR1, CR1,
CR1L, CRCP, CREB1, CREB3, CREB5, CRIM1, CRISPLD1, CRISPLD2, CRLF2, CRMP1, CRTAC1, CRYGS, CSAD, CSF2, CSF3R, CSMD1, CSPP1, CSRNP1, CSRNP2, CTC1, CTH, CTNNBIP1, CTNND1, CTSC, CTSK,
CXCL12, CYB561, CYB5D2, CYP20A1, CYP2U1, CYP46A1, CYP7B1, CYTH2, CYTIP, D2HGDH, DAAM1, DACT1, DBNDD2, DCTN3, DCUN1D2, DCXR, DDI2, DDO, DECR2, DEFB103A, DEFB103B, DENND1C, DENND2B, DEPDC7, DGAT1,
DGCR6, DGCR6L, DGKI, DGKQ, DHODH, DHRS2, DHX9, DIDO1, DLK2, DMAC2L, DNAAF3, DNAH1, DNAH10, DNAH14, DNAH6, DNAJB4, DNAJC1, DNAJC28, DNASE1, DNER, DNM3, DNMT3B, DOP1A, DOP1B, DPEP2,
DPP3, DPY19L2, DPY19L2P1, DPY19L2P2, DPY19L4, DPYSL3, DRC2, DRC7, DSC3, DSEL, DST, DTNB, DTNBP1, DTX2, DUSP1, DUSP10, DUSP14, DUSP15, DYDC1, DYNC2H1, DYRK1B, DYRK3, EAF2, ECM1, EDARADD,
EDEM3, EEF1D, EFCAB7, EFHD1, EFR3B, EGR1, EGR3, EID2B, EIF5A2, ELF1, ELF2, ELMO2, EMC10, EMX1, ENOX2, ENTPD3, ENTPD5, EOLA1, EOLA2, EPC2, EPCAM, EPHX1, EPHX2, EPN2, EPS8L2,
ERC1, ERLIN2, ERMAP, ERMARD, ERMP1, ERN1, ERRFI1, ETFRF1, EVC, EXO1, EXOC7, EXOSC1, EXT1, EYA3, EZH1, F3, F7, FAM110B, FAM161B, FAM178B, FAM20A, FAM234A, FAM241A, FAM76A, FANCB,
FASTKD4, FAT3, FAT4, FBF1, FBP2, FBRS, FBXO15, FBXW5, FCHSD1, FCRL2, FES, FGB, FGF1, FGF18, FGF7, FGFR3, FGGY, FGL2, FKBP7, FKBP9, FLCN, FLII, FLRT3, FN1, FNBP1,
FOS, FOXL2, FOXO3, FOXP2, FRAT1, FRYL, FSTL3, FSTL5, FZD9, G6PC1, GAA, GAB1, GABRR1, GADD45B, GALNT12, GALT, GAS2L3, GASK1A, GCC2, GCDH, GCNT1, GCOM1, GCSH, GDAP2, GDF1,
GDF9, GEM, GEN1, GET4, GFOD1, GGA1, GGACT, GGCX, GGPS1, GGT1, GGT2P, GGT3P, GGTLC1, GGTLC2, GGTLC3, GINS4, GIPC2, GIT2, GJB2, GK5, GLB1L, GLCE, GLUL, GMPR, GNA12,
GOSR2, GPAT4, GPATCH2L, GPC5, GPLD1, GPR155, GPR156, GPR37, GPR65, GPR83, GPRC6A, GRAMD2A, GRAMD2B, GRAP, GRAPL, GRB14, GRB7, GRHL1, GRIA3, GRIPAP1, GRK3, GSN, GSTCD, GSTZ1, GTF2A1,
H1-0, H1-10, H1-2, H2AC18, H2AC19, H2AC20, H2AC21, H2AC25, H2AC4, H2AC8, H2AJ, H2BC11, H2BC13, H2BC18, H2BC5, H3-3A, H3-5, H3C13, H3C14, H3C15, H3C2, H4C1, H4C11, H4C12, H4C13,
H4C14, H4C15, H4C16, H4C2, H4C3, H4C4, H4C5, H4C6, H4C8, H4C9, HABP4, HAMP, HARBI1, HAS2, HBEGF, HDGFL1, HDHD3, HDLBP, HELZ2, HEMK1, HEMK2, HEPACAM, HERC4, HES1, HEXD,
HEXIM1, HFM1, HGSNAT, HIP1R, HM13, HMGCL, HMGXB4, HNRNPK, HNRNPUL1, HOMER1, HOOK3, HOXA3, HOXC4, HRK, HSPA4L, HSPD1, HTRA4, HVCN1, HYDIN, IBA57, ICAM5, ICE1, IDUA, IER2, IFFO2,
IFIT3, IFNA1, IFNA10, IFNA13, IFNA14, IFNA16, IFNA17, IFNA2, IFNA21, IFNA4, IFNA5, IFNA6, IFNA7, IFNA8, IFNE, IFT122, IFT22, IFT88, IHO1, IL15, IL17RA, IL17RB, IL18BP, IL23A, IL25,
IL2RA, IL36B, IL5, INAVA, INCA1, INKA2, INPP4A, INPP4B, INS, INSM2, INTS7, IQCN, IQSEC2, IRF2, IRF5, IRF7, ISL2, ITGA3, ITIH5, ITPR2, ITSN2, IZUMO4, JAK1, JHY, JOSD2,
JRK, JRKL, JUN, KANSL1L, KAT2B, KATNAL2, KAZALD1, KBTBD3, KBTBD4, KCMF1, KCNC4, KCND3, KCNE3, KCNIP1, KCNIP2, KCNJ2, KCTD11, KCTD13, KCTD18, KCTD21, KDM5C, KDM5D, KDSR, KHDC1, KHDC1L,
KIAA0319L, KIAA1328, KIF27, KIF3A, KIF6, KIR2DL1, KIR2DL2, KIR2DL3, KIR2DL4, KIR2DL5A, KIR2DL5B, KIR2DP1, KIR2DS1, KIR2DS2, KIR2DS3, KIR2DS4, KIR2DS5, KIR3DL1, KIR3DL2, KIR3DL3, KIR3DP1, KIR3DS1, KITLG, KIZ, KLF6,
KLHDC1, KLHL38, KLHL7, KLHL8, KNL1, KPTN, KRT20, KRT78, KRT8, KRTAP10-1, KRTAP10-10, KRTAP10-11, KRTAP10-12, KRTAP10-2, KRTAP10-3, KRTAP10-4, KRTAP10-5, KRTAP10-6, KRTAP10-8, KRTAP10-9, KRTAP12-2, KRTAP12-3, KRTAP13-2, KRTAP13-4, KRTAP4-11,
KRTAP4-12, KRTAP4-6, KRTAP4-7, KRTAP9-2, KRTAP9-3, KRTAP9-4, KRTAP9-6, KRTAP9-7, KRTAP9-8, KRTAP9-9, LACC1, LACTB, LAD1, LAMP2, LARGE1, LARP1B, LBH, LCA5, LCE1B, LCE1C, LCE1E, LDB3, LEF1, LEFTY2, LEKR1,
LEP, LEPR, LETM2, LFNG, LIFR, LILRA1, LILRA2, LILRA3, LILRA4, LILRA6, LILRB1, LILRB2, LILRB5, LIMS1, LIN7C, LIPF, LIPT1, LMBRD2, LMLN, LMO4, LMX1A, LONP2, LRRC1, LRRC10, LRRC36,
LRRC37A, LRRC37A2, LRRC37A3, LRRC37B, LRRC39, LRRC43, LRRC56, LRRC73, LRRC74A, LRRIQ3, LSMEM1, LTF, LYPD1, LYRM9, LYSMD4, LYST, MACROH2A1, MAFB, MAGEB1, MAGEB2, MAGEB4, MAGI2, MAK, MAMDC4, MAN1A1,
MAN1C1, MAN2A1, MAN2C1, MAP2K5, MAP2K6, MAP3K2, MAPK1, MAPK10, MAPKBP1, MARCHF2, MARCHF3, MARK2, MASP2, MAX, MBD3L2, MBD3L2B, MBD3L3, MBD3L4, MBD3L5, MCM8, MCOLN3, MECR, MED11, MED13L, MED14,
MEF2A, MEGF9, MEIG1, MERTK, MESD, METRNL, METTL25, METTL25B, METTL27, MFSD12, MGARP, MGAT4A, MIA3, MICALL2, MIDEAS, MIGA1, MKNK1, MLH3, MLKL, MLYCD, MME, MMP15, MMP20, MOCS2, MORC4,
MORN3, MOSPD1, MPIG6B, MPP1, MPV17L2, MPZL1, MROH8, MS4A10, MS4A7, MSH4, MSH5, MSL2, MT1X, MT2A, MTCL1, MTCL2, MTM1, MTMR11, MTMR3, MUC3A, MUC3B, MUTYH, MVB12B, MYLIP, MYO1D,
MYO6, MYO9A, MYOG, MYZAP, N4BP2L1, N4BP2L2, NAA16, NACC1, NANOS1, NANP, NCAM1, NCAM2, NCOA1, NCOA3, NDEL1, NDST2, NECAB3, NEDD4L, NEK10, NEK4, NEK7, NEK8, NELL2, NETO1, NEU1,
NEUROD2, NEUROG1, NFATC3, NFKBIZ, NFS1, NFYA, NHERF1, NIN, NIPAL1, NIPAL2, NIPBL, NKX3-1, NLRP2, NLRP3, NLRP7, NME8, NMT2, NOS1AP, NOS2, NOTCH2, NOX3, NPB, NPEPL1, NPHP3, NPHP4,
NPTX2, NR2E1, NRAP, NRIP3, NSL1, NUDT14, NUDT7, NUTM2A, NUTM2B, NUTM2D, NUTM2E, NUTM2F, NUTM2G, NXN, OCEL1, ODC1, ODF2, OGFRL1, OMD, OPHN1, OPN3, OR10AD1, OR10H3, OR10H4, OR10K2,
OR13C9, OR2T12, OR2T33, OR2T8, OR4L1, OR5M8, OR5P2, OR5T1, OR8G1, OR8J2, OR8J3, ORAI1, ORMDL1, OSBPL6, OSGIN1, OSTF1, OSTM1, OTOGL, OTUD1, OTUD7A, OXT, P2RY12, P2RY6, P3H1, PABIR1,
PACSIN2, PAG1, PAH, PAICS, PAPOLG, PAQR5, PARP11, PARPBP, PATE1, PATZ1, PC, PCDHA1, PCDHA3, PCDHAC1, PCDHGA12, PCDHGB7, PCDHGC3, PCED1B, PCLO, PCNX2, PCSK4, PCSK6, PDAP1, PDGFA, PDGFD,
PDLIM5, PDLIM7, PDZRN4, PECAM1, PEG10, PELI1, PEX11G, PFN4, PGA3, PGA4, PGA5, PGAP6, PHACTR3, PHF20L1, PHF7, PHLDA1, PHLDB3, PHLPP1, PHYH, PHYKPL, PIAS2, PIERCE2, PIGH, PIK3AP1, PIK3R3,
PILRB, PIM3, PINX1, PIP4K2A, PITRM1, PJVK, PKIA, PKP2, PLA2G10, PLCD1, PLCH2, PLEC, PLEKHB2, PLEKHG2, PLEKHH1, PLLP, PLP1, PLPP1, PLPP2, PLTP, PLXNA3, PNKD, POLM, POLR2M, POLR3B,
POLR3G, POP5, POU6F2, PPARA, PPFIA1, PPIC, PPID, PPIL3, PPM1B, PPM1K, PPP1R12C, PPP1R13B, PPP1R14C, PPP1R14D, PPP2R1B, PPP2R5A, PRAP1, PRB1, PRB2, PRB3, PRB4, PRDM16, PRDM2, PRELID3A, PRELID3B,
PRELP, PRH1, PRH2, PRKCB, PRKCZ, PRMT7, PRPF40B, PRSS36, PRTG, PSD, PSD3, PSEN1, PSKH1, PSORS1C2, PSTK, PTCD2, PTPN13, PTPN2, PTPN23, PTPRA, PTPRK, PTPRO, PTPRR, PTPRU, PXK,
PXMP4, PYCR3, PYGB, RAB34, RAB39B, RAB3IP, RAB4B, RABGAP1L, RABIF, RABL2A, RABL2B, RALGPS2, RANBP3, RAP1A, RARA, RASD2, RBBP6, RBL1, RBM3, RBM4, RBM47, RBP4, RCBTB2, RCE1, RDH10,
RDM1, RECQL5, REEP6, RELN, RETSAT, RFESD, RFPL1, RFPL2, RFPL3, RFPL4A, RFPL4AL1, RFX3, RGP1, RGR, RGS2, RHOB, RHOJ, RHPN1, RIGI, RMDN1, RNASE10, RNF169, RNF34, ROBO2, ROPN1,
ROPN1B, ROPN1L, RORC, RPGR, RPL10L, RPL37, RPS29, RPS4X, RPS6KA1, RPS6KA2, RPS6KA6, RPTOR, RRAS2, RSAD2, RSPH3, RSRP1, RTF1, RTL5, RUBCN, RUNX1T1, RYR2, S100A8, SAG, SAXO2, SAYSD1,
SBNO1, SCAMP3, SCLT1, SCN5A, SCN9A, SCYL3, SEL1L3, SEMA4G, SEMA6A, SENP8, SEPTIN1, SEPTIN4, SEPTIN6, SERPINI1, SERTAD1, SESN3, SFI1, SFXN5, SGF29, SGMS1, SGTB, SH2D5, SH3BGR, SHBG, SHISA3,
SHPRH, SIGLEC14, SIGLEC5, SIL1, SIPA1L2, SIPA1L3, SIRT2, SIRT4, SIRT5, SKAP2, SKIL, SLAIN1, SLC12A1, SLC12A2, SLC12A4, SLC12A5, SLC12A6, SLC16A6, SLC22A10, SLC22A25, SLC22A9, SLC23A2, SLC24A1, SLC24A2, SLC25A25,
SLC25A27, SLC25A3, SLC25A34, SLC25A51, SLC25A52, SLC26A7, SLC27A6, SLC2A5, SLC35D4, SLC35E2A, SLC35E2B, SLC35E4, SLC38A8, SLC3A2, SLC45A2, SLC46A3, SLC7A2, SLC8B1, SLC9A3, SLC9A4, SLCO1C1, SLFN11, SLFN13, SLFN5, SLIT2,
SLX4, SMAD2, SMAD5, SMARCD3, SMC1B, SMCO1, SMG9, SMIM29, SMTN, SNAP23, SNORC, SNPH, SNX15, SNX5, SOAT1, SOCS7, SOHLH2, SORBS1, SOS1, SOX11, SOX8, SP100, SP110, SPAG6, SPATA31A1,
SPATA31A3, SPATA31A5, SPATA31A6, SPATA31A7, SPATA31C1, SPATA31C2, SPATA31E1, SPATA6, SPATA7, SPDYA, SPDYE4, SPECC1, SPEF2, SPG21, SPP1, SPPL2B, SPRR1A, SPRR2A, SPRR2B, SPRR2D, SPRR2E, SPRR2F, SPRR2G, SPSB1, SPSB2,
SPTBN4, SPTLC3, SREK1, SRGAP2, SRR, SS18, SSH1, ST3GAL4, STAT1, STAT3, STIM2, STK11, STK17B, STK33, STK38L, STMN1, STOML1, STPG1, STPG2, STRADA, STX16, STX7, STYX, SUGP2, SULF1,
SULT1B1, SULT1C2, SUSD6, SWSAP1, SYN1, SYN2, SYT1, SYT9, SYTL2, SYTL3, SYTL4, SZT2, TAAR9, TAF1, TAF1L, TANGO2, TAS1R2, TAX1BP3, TBC1D12, TBC1D16, TBC1D7, TBC1D8, TBX19, TBX20, TBX5,
TCAF1, TCAIM, TCF7L2, TCL1B, TDO2, TEAD4, TENT4B, TENT5C, TESK2, TEX55, TFAP2E, TFF2, TGIF1, THADA, THAP3, THG1L, THOC3, THOC6, TIAM2, TIPARP, TK2, TKFC, TLE4, TLR3, TM6SF2,
TM7SF2, TMEFF2, TMEM127, TMEM150A, TMEM150C, TMEM175, TMEM18, TMEM191B, TMEM191C, TMEM217, TMEM217B, TMEM234, TMEM255B, TMEM259, TMEM260, TMEM38A, TMEM38B, TMEM42, TMEM50B, TMEM88, TMEM91, TMPRSS11E, TMTC1, TMTC2, TNFRSF12A,
TNFRSF19, TNFRSF21, TNFRSF4, TNPO1, TOM1, TOM1L2, TPBG, TPD52L1, TPPP3, TRAIP, TRAPPC6B, TRAPPC9, TREM2, TRIM36, TRIM39, TRIM58, TRIM62, TRIM66, TRIM68, TRIM69, TRIM9, TRMO, TRMT44, TSACC, TSLIG3B,
TSNAXIP1, TSPAN12, TSPYL2, TSSK4, TST, TTC12, TTC21A, TTC23, TTLL11, TTPAL, TUBE1, TUFT1, TUT7, TVP23B, TVP23C, TVP23C-CDRT4, TXNDC2, TXNIP, TYSND1, U2AF2, UBE2D3, UBE2H, UBE2I, UBR3, UCN,
UEVLD, UFSP1, UGP2, UGT1A6, UNC13B, UNC45A, UNG, UPP1, USP32, USP40, USP6, UVSSA, UXS1, VAMP1, VARS1, VAV3, VCL, VGF, VIT, VPS13C, VPS53, VPS8, VRK3, VWA1, VWA5A,
WAS, WASHC2A, WASHC2C, WASHC4, WDFY3, WDR17, WDR24, WDR33, WDR45, WDR5B, WHAMM, WIPI1, WSB1, WTIP, XKR6, XPNPEP3, YIPF7, YJEFN3, YPEL1, YTHDC1, ZBTB41, ZC2HC1C, ZC3H10, ZC3H6, ZCCHC12,
ZCCHC18, ZCWPW2, ZFHX2, ZFP2, ZMYND12, ZNF146, ZNF160, ZNF18, ZNF236, ZNF251, ZNF274, ZNF287, ZNF334, ZNF347, ZNF385C, ZNF397, ZNF407, ZNF471, ZNF48, ZNF483, ZNF607, ZNF641, ZNF654, ZNF665, ZNF670,
ZNF687, ZNF697, ZNF706, ZNF831, ZNF878, ZNF879, ZNF880, ZNG1A, ZNG1B, ZNG1C, ZNG1E, ZNG1F, ZSCAN2, ZSCAN29, ZSCAN5A, ZSCAN5B, ZSCAN5C, ZSCAN5DP, ZSWIM6, ZXDA, ZXDB, ZXDC

Study: PMC3751846
